Organism: Mus musculus (genes given as human orthologs)
Source: ChEA3, ENCODE ChIP-seq library
Content: genes bound by the factor in one ENCODE ChIP-seq experiment

Putative targets (1740):
POLG, IRAK4, VPS37C, NVL, POLRMT, SARM1, PECR, CLCN6, FKBP1A, BAK1, CHCHD7, CENPW, TMEM82, SCAND1, HMGXB4, FMNL3, TTLL4, TMEM169, PDGFRL, TAPBP, S100A6, ATL1, CCNJ, PSMD6, FUCA1,
CCDC90B, TMOD4, BAZ2A, FOXA3, FAM162A, AFAP1L2, ABCA3, PCDHGA5, MAP2K7, CYB561D1, ERCC2, ATP2A2, EDARADD, IQGAP1, ROMO1, ATG16L1, CLIC4, NRF1, CSNK2A2, ENTPD6, HCN1, KANSL1L, APOO, MTSS1, MIR1199,
ANXA7, ZFP90, TADA2A, FAN1, FMNL1, AIG1, BLVRA, SNX18, HPS3, MRPL44, SNHG7, RRS1, GRK4, GZF1, DRC2, UBE2D1, ZC3H15, LIN7B, GSTM1, GFPT1, CNTNAP1, SENP3, CCNT1, HNRNPL, TTLL13,
TGM2, MDP1, STOML1, ANKRD35, TOMM5, FBXO47, R3HCC1L, MAP3K8, MC1R, PTCD1, VAV1, YLPM1, PLEK2, CATSPER2, MREG, TBC1D4, BSCL2, DAPK1, RO60, PTPN20, GATB, PCDHGC3, ELAC1, CBFA2T2, PRKAB1,
ETV3, GDI1, PCYT1A, CEP152, TTLL6, NOXO1, VAMP8, MAPKAPK3, POLM, MSRB1, STOX1, CHAF1B, PRRC2C, LBR, HDAC10, ACOT9, DLST, NDUFAB1, RNF150, PHYKPL, DNAAF4, CCDC85B, COQ10B, FZD5, SYT7,
RTBDN, POLR2M, FAM107B, BAD, TUBGCP4, DDX19A, HGSNAT, NKIRAS2, NOCT, PLPP5, SDAD1, SLC7A6OS, OXNAD1, PCDHGA3, SLC16A1, TMEM106C, MARS2, AMDHD1, RHEB, RNF144A, MFSD8, PLEKHF2, TBC1D2B, ELOVL1, EXT2,
AKIRIN1, CASD1, RBCK1, CAPN5, KHNYN, ANO6, KNTC1, PCYOX1L, ATMIN, IL20RA, SLC50A1, NQO2, TRIP10, BCAS2, RBPJL, CST3, NOP10, SEC16A, ARHGAP39, SLC16A10, RUFY2, FA2H, NEU1, STK4, F11R,
TMEM245, LRRC59, DUSP28, PGGHG, MINDY1, R3HCC1, SDHAF3, MEAF6, AMIGO3, UNC13A, RRP36, POU5F2, CARM1, BCL2L13, UBQLN4, PRSS50, LSS, NUDT17, SMIM8, TUFM, YDJC, ZFP14, GATA6, IRF4, MRPL23,
STOML2, NOL12, DENND2D, PRKAA1, CHD9, EDAR, HOMER3, UBE2Z, EFCAB14, PEG10, RASGEF1C, RNPEPL1, MYO1D, CRYZ, POLR3E, CALM1, RAD51D, SPART, FRA10AC1, BTG3, GALNS, PXYLP1, GGA1, MRPS28, SASS6,
SCARB2, RARS1, APBB1IP, CPT2, MCM3AP, MRPL34, ABHD16A, EEF2K, CCDC126, MAD1L1, SHB, RALGAPB, MFNG, HOXA5, EHD3, MIEN1, ACKR3, CDC37, LLPH, RWDD1, TMEM128, CSNK1G3, PRSS48, NDUFA6, RPRD1A,
CNTLN, IGSF11, PUS7, ZNRF2, SMARCC2, ADSS1, APBB2, ZEB2, RDH14, BCDIN3D, IARS2, SNTB2, PRPSAP1, SNRPB2, GFRA1, TPT1, DDX46, TAOK3, PPARA, ZC3H14, SRSF5, PARM1, PSMD7, ANKRD6, GCN1,
PHLDB2, PDE12, GOT2, APPL1, TRIM58, ADAP2, TREX1, PURA, RSF1, SPEF2, PFKL, RETREG2, WARS2, NLE1, DENND10, CLU, RNASEL, AKAP13, ANK1, OCIAD1, NPRL3, MND1, TADA3, ATXN7L2, ITPKB,
GET1, DVL1, BECN1, RPS5, MITF, PRSS41, ASPH, PCNX4, PRPF18, UBR2, MPZL1, SLC29A3, SSBP1, SLC4A8, RASA4, ING5, SMIM12, MRM1, PRKCQ, RELL2, IGSF9, RNF41, SUFU, HSDL1, POLR2J,
RAB11FIP1, TMEM44, PRRG4, SYNGR1, LRRC8A, ZBTB16, CTR9, BBS12, PGAM5, NELFB, CUL5, CEBPA, MTERF2, GPCPD1, BCCIP, ADAM17, B4GALNT1, MED15, USP33, CAB39, TMED9, CLIP2, SF3B2, SFXN2, GDPD1,
RAB32, AAMP, AP4E1, CHD1L, CPSF3, SRM, PARPBP, PURB, PRXL2C, SNCB, LIX1, PLEKHA2, STT3B, OXCT1, SORCS2, MCRIP2, SETD1A, GRK5, COIL, CARTPT, BOD1L1, IFT46, METAP1, ITGA4, AHCTF1,
NACC1, PIH1D1, EOGT, XPO7, TUBB4B, ZC3H18, TRIM14, DPP8, HACL2, SHMT1, NDRG3, CENPS, LRRC36, RNLS, KLHL15, CYB5R4, ZBTB33, UNC50, COG2, FAM174A, DDX47, IL17RD, PAK4, SLC13A5, SMIM1,
IER5, TRAM1, PON2, ARHGAP24, TMEM150A, PARK7, SLC35D2, FIGNL1, PGBD1, DGCR6, UBALD1, CALY, DDX3X, ETS1, UBR7, CORO1C, ANKRD52, RUNDC1, ATP7A, GIN1, NOB1, ATG12, PKM, BTBD6, XPO4,
RPL22, PGP, GTF2A1, ARFRP1, HOOK3, TSFM, CC2D1B, ROR1, ITGB1, SCMH1, SPPL2A, TFAP4, ETF1, SRXN1, EIF3G, METTL8, ALCAM, SLC25A37, GLTP, RPL11, TMEM220, UBE2E3, SYNJ2, KCNH1, VTA1,
LRWD1, INPP5E, SS18L1, NARF, KIZ, LACC1, GMEB1, CLPTM1, DNLZ, TTC34, ENDOV, GTPBP4, CR2, PDRG1, IFT52, SYCP2, ATP1B1, RBM19, MDN1, CEP95, ANXA5, TMEM200A, EXD2, WDR18, ATRIP,
UQCRC1, EBPL, SLC75A1, TSLIG3C, FBXO36, DCAF11, CREBBP, BARHL1, SNORA17A, CAMK2G, MPDU1, TRAPPC3, IRAK1, ADAP1, GFI1B, ABRACL, RAI1, SCAF8, MAN2A2, MOAP1, PRKAG1, PAIP2, PIK3R5, ECHDC2, PPT1,
TRUB2, KLHL24, SHCBP1, ITGA8, MAPT, TRMT6, NKD2, TDRKH, CERS5, FOXC2, KDELR1, RPS3A, WDR41, GANAB, UTP6, GRHL3, CCNK, PRR13, NUP37, KIF13B, FBXL5, DEPTOR, PFDN5, BMP2K, ATP6V1H,
KIF15, NSFL1C, GOLGA3, GGT7, PTPRM, RPL26, ARL5C, IQGAP2, SSNA1, TRAF6, SLC22A4, PHYH, ATXN3, ZC3H4, ANO10, WDR33, DDX41, HEBP2, ENTPD7, LDLRAD4, ATP6V1B2, CENPP, CPSF4, CREG2, CCPG1,
COL6A2, FANCA, SKIC8, HINT3, TTLL5, GFM1, PRKCE, KCTD6, HS6ST1, CAPN2, GBE1, LMBRD1, CDADC1, PDZD9, HECTD2, ATG5, RFC3, CDKL5, ITPKC, XTBD1, ACTB, OSBPL7, SNN, BTC, NSMCE2,
INTS14, SDC4, LPGAT1, RRAGC, TRMU, LCA5, DPH7, MBLAC2, TUBA1C, TMEM186, SLC2A1, POLR3A, ITGA2, MYRF, TAF10, MAP7, SRA1, TPD52L1, EXTL3, MTMR10, AMFR, DPY19L4, GEMIN4, CALB2, MAGEB3,
NXN, CNEP1R1, TMEM191C, MMAA, TBC1D2, FAM124A, GNAI3, ABCA2, TLR6, SAT1, HTR7, RBM38, XKR5, PIGW, WIPF2, ERP29, SRF, RYR2, THUMPD2, TSPAN1, ZEB1, TIGD2, MARCHF7, SLX1B, CEMIP2,
CTC1, NR2C1, ESYT2, GID4, FAM53A, SOD2, ATP6V1G2, PDS5A, RPGR, APMAP, LRRK1, CHEK2, NCEH1, SBDS, RCC2, SCARA5, DET1, SCAPER, TMEM221, CSGALNACT2, LDLRAD3, LIMD1, ZCCHC8, TWSG1, IDH3G,
REPIN1, PKIG, THUMPD1, PPM1F, CLDN1, CENPI, ACBD3, TOB1, KCTD7, TMEM126A, TLE1, SNORA44, PLXNA1, OCRL, UBE2V2, ENDOD1, SYS1, SNX24, MTMR1, NANOS1, PLK2, TNFRSF21, LY6K, KLHDC4, TTC7B,
VKORC1L1, TCF25, MRPL57, GIMAP8, BIVM, EMC4, BEND6, PXN, CEP170B, IQSEC1, RFC2, DIS3, TAP2, FBXO42, THRA, CSE1L, IWS1, PNISR, ENTPD4, TUSC3, INTS11, PSMG1, DGAT1, COMT, PDS5B,
AP1AR, MCTP1, KCNK13, IMPDH2, SKA3, UIMC1, INTS10, ZDHHC18, SPAG6, PCP4, PLCG1, EPDR1, DCAKD, FGGY, USP9X, ECE1, EPN2, LAMC3, RB1CC1, SHPRH, RIF1, PATJ, FAM3A, SORBS1, FPGS,
MSTO1, ABTB1, ASCL4, IPPK, CMTR1, TPH2, ZSWIM6, MRPS16, PEBP1, IST1, STIP1, UBE3D, PPP1R8, UQCC2, SPRYD4, SERINC3, DDB2, VAMP5, CRIPT, NPC1, SLC20A2, IDUA, SPNS1, RASGEF1B, NDUFB7,
MATR3, WDR70, IFT80, RRP1, GALNT4, FIP1L1, DTD1, THADA, KARS1, POFUT1, IKZF1, GDF7, OGFR, SLC4A7, FBXO6, MLH3, TLK1, ESCO1, NCK2, BID, MTF2, LAPTM4B, TMEM170A, CCDC88A, TPPP3,
CACNA1I, KLHL2, CPNE3, NECAP1, TNFRSF11A, KXD1, ABLIM3, NCKIPSD, TIMMDC1, RUSC2, KSR1, TSC22D3, SLC25A38, DNMBP, PRMT3, BRAF, UBE2G1, NENF, ARL8B, PCDHGA11, ITGA9, RALGAPA1, KCNH4, OMA1, CEP76,
SYNM, JKAMP, ORAI1, ESYT1, FAM171A1, SH3BP2, GTF2A2, TNS3, TPCN2, TLE3, MRPL39, DCXR, ALKBH2, BDH2, GATAD1, SLF2, CIZ1, DCAF10, SLC7A6, EEF1AKMT2, ANAPC2, DPH3, SNX33, ST6GALNAC5, NIFK,
TIMP2, KLHL18, PMM2, TMA16, ENPP5, PCDHGB6, ERMP1, CASP8, METTL22, DUSP8, TCAM1P, RND3, SLC12A2, PIP5K1C, NSMCE1, APC, DHRS7, CCDC134, FYTTD1, NNT, COMMD2, WRAP53, FRMD6, SMAP2, EXOG,
NXF1, AXIN1, SLC36A1, API5, RNF215, SZRD1, PGRMC2, CPLX2, CLEC2D, SLC26A6, NXPH3, SETD1B, RAB10, ITGA10, NSMCE3, DYNC1LI2, MLLT3, COPG2, RAB12, GNAZ, PPP1CA, KCNK10, WASF1, ZNHIT2, MAP4K5,
STK40, MIR574, CPSF1, WDR44, SF3B1, CMTM6, GEMIN7, CAB39L, DUSP5, ATG16L2, NPAT, RNF141, CD164, SLC38A1, CGRRF1, CDK5, RGCC, PNRC1, SCPEP1, BCL2, SIAH2, TPRKB, ZKSCAN3, ABCA1, FLII,
MELTF, EFR3A, ATP5F1C, CERK, PALS2, PTPRVP, KMT2E, KDM1A, IKBKG, ANP32B, TUBB2A, CRBN, DNA2, B4GALT6, UBC, DNM2, EID2B, RPS17, VPS37D, ANAPC7, RNF44, MOCS2, SNX11, MED6, CIAO3,
ATP5MC2, ULK2, ARPC3, MYL6B, SF3A3, KPNB1, FAM78A, PKMYT1, NRARP, BATF3, FLRT3, ZBTB25, COL27A1, HMOX2, FOXRED2, PPIP5K2, POLR1F, NSG2, PSMD12, PLCB1, NDUFAF6, RAB29, CNN2, RFLNB, YWHAH,
UTP23, CELF5, UQCRC2, VARS1, RPIA, SNRK, FAM222A, ZC3H10, DEXI, WNT1, DVL3, THOC7, TTYH1, FAM171A2, ZC3H7A, SAMD10, PTPMT1, ZDHHC17, UBXN6, DPH1, ACTR5, STAG1, KCTD21, ZBTB7A, DDX39B,
ALDH7A1, KCTD18, RCOR1, DTYMK, CYP51A1, MAPK1IP1L, RPL38, AFG1L, CCDC138, MED18, NCK1, NABP2, TACO1, NECAB2, DAPP1, SPIRE2, CPE, PRR14, NDUFC1, RNF135, INTS1, FHL3, FOXN2, ATP6V1D, PCNT,
PBDC1, MSL3B, SLC39A7, MAP3K4, VPS4A, ULK3, FAM3C, DDX24, LHFPL7, RDH10, NBN, OPTN, TFRC, PREP, IFIH1, HAT1, NUB1, TXNRD3, GNA14, SGPP1, PITPNA, PFKFB3, ATPAF2, EIF5B, SLC44A2,
RIN3, ASNSD1, NECAP2, HPS1, RBM48, COMMD1, LNX2, NOC3L, CAMK2D, TOE1, EXOSC8, DAAM1, PSMA1, EHD1, SART1, DUT, GPR3, MIR449C, PDCD10, FAM219B, PLCB3, LLGL2, JAK2, KPNA6, GAA,
RRAS2, AFF4, ERFE, GNPDA2, NAAA, PIP5K1B, MECOM, ANAPC13, CLYBL, EEIG2, EXOSC6, TXNRD2, RPL36, SNRPE, DAPK2, CD99L2, TAMM41, UBE2I, RTCA, MAPK14, TTC32, DOP1A, PRDM1, MYO1B, ODAD4,
NPEPL1, CAPN7, RCC1, ARRB1, AQR, RABGGTA, ENC1, DDX18, ABCD4, S100A1, NUCKS1, ALDH5A1, RCBTB1, SETDB2, HS3ST1, FRG1, OXR1, SCLY, PIGQ, GPR162, FAF2, DAZAP2, NUP58, MFHAS1, HCN3,
RWDD3, CAPN1, ARHGAP26, RBM43, EHD2, RETREG1, PIR, NOL7, NFE2, TMED5, FGD6, TRAPPC5, TCEANC, TMEM123, SUCLG1, MAP4, EWSR1, KATNBL1, P2RX4, BLTP3A, RPL5, PSKH1, AGFG2, METTL5, CMTM8,
PIK3C2B, CGREF1, MKNK1, RIPOR1, WRAP73, PABIR1, HIGD1A, DDX20, AAAS, UBQLN1, SLC25A29, TAF5, CFDP1, EIF3I, THG1L, LEPROTL1, GFOD1, HSPA8, PCID2, ALG5, SAAL1, IFFO1, RPS15, SCN3A, ACP2,
BCL7C, ELMO1, UBLCP1, VPS8, FNTB, BCL9, DARS2, ZCCHC4, TAF1C, PTPRE, RIPK2, TOR1AIP1, FBXO3, RINT1, NAA60, CDIPT, RPL10A, LYSET, RBM45, NHLRC3, HEXB, COX14, PIKFYVE, RNF216, ACCS,
SLC52A3, ITGB1BP1, AGFG1, ZC3H12D, MRPL38, KDM5B, FRS3, MINDY2, ARL2, HYOU1, KCNIP2, B3GALNT1, EDEM2, NCOA5, RELT, SBK2, NAA16, HECTD1, FAM220A, BZW1, CCDC122, IKZF3, STXBP5, ITPA, ZFP28,
LSM4, HS1BP3, SLC25A22, MRPL20, ZBTB12, WIZ, DAXX, TRAF4, MALT1, CRLS1, MTHFR, DHX16, SLC30A5, FCHO2, ORMDL1, RAB2B, SOAT1, VASP, TMX1, SMNDC1, CHST10, MEI4, HPSE, ADCK5, PIK3IP1,
RNF14, SCO1, ABLIM2, DNAJC14, PPM1L, STEAP1, PCED1A, PMPCB, NDUFAF4, BANF1, OSGIN2, LRRC8D, ABCB4, ADPRM, PPP2CB, ANTXR1, FHIP2A, KIF16B, IFT38, FASTKD4, DOCK9, USP42, SNHG6, CDH22, PHLPP2,
NAPRT, LPAR3, TESK1, MTHFD1L, P4HA1, ZCWPW1, EIF2B4, PRPF40B, MOB3B, ST6GAL1, SHF, APTX, BOLL, RBL1, POLR2C, XPO6, CIAO1, YTHDF2, SNRPD1, SEMA3F, FBXO17, MCFD2, SLC39A8, FXN, CENATAC,
CREBL2, HBS1L, TMEM198, SEC24B, AASDH, ETFBKMT, APP, GDA, MOGS, SPI1, CHD4, RTKN2, HEATR6, STIM2, FAM43A, ECT2L, PLD2, NDUFB10, WDR89, ZSCAN29, MIR718, TADA1, MAN1A2, RAD51C, EZH1,
SFXN3, TMEM201, ANP32A, HSD3B7, SNAPIN, NECTIN2, HIPK3, ASB3, SLC35H1, BTG1, HM13, LIMK2, ATAD2B, TXNIP, SNAPC5, SNX16, RADIL, NCOR2, ACYP2, CENPB, PTPN9, SORL1, LRRC15, SH3GLB1, UNC5B,
EP300, TBX3, AARS2, PPIF, UQCC5, RMDN1, EML3, ABI1, MGAT5B, EIF5A, UTP25, ADAMTSL5, HJURP, SGCE, ZBTB11, ARMC5, MPP7, FAM120A, STAG2, ITGB3, ITPR2, ZBTB39, SSR4, NME1, SCN8A,
TAB1, RPL21, NFS1, MRPS2, PCNX1, MED13L, DSTYK, NFAT5, ZNF638, GJA4, ARHGDIA, CMPK1, ATP2B1, TMEM234, ST6GALNAC3, TFEB, GPT2, SLC37A1, TTF1, TMEM134, BRD7, ZFP2, MIOS, LMF1, FARP1,
KLHL20, EPS8, DDB1, ATXN7L1, TLNRD1, IRF9, UBE2QL1, RDH11, DUSP12, AP4B1, NAA15, IL6, RPL36A, ARVCF, ADCY7, TRMT11, ASF1A, SCAMP2, SPTSSA, ZCCHC18, KANSL3, MARCHF5, VPS11, POFUT2, NOMO1,
OTUD3, CCM2, DHRS13, PRELID3B, CCDC177, USP2, CUEDC1, NHLRC1, NAA20, CTBS, ZFPM1, HDDC3, ATXN1L, CCDC12, TSTD3P, NFE2L2, RPL27, SMPDL3B, FAM133B, GSTP1, ELOVL7, GEMIN8, CELF1, SCAP, C1RL,
YAE1, UBASH3B, HS3ST3B1, HSF1, LYRM9, PLEKHG1, SH3RF1, MAPKBP1, TOMM22, NUS1, TERF2IP, GOSR1, HIVEP1, S100A13, DDX42, RPP14, FADS1, KLF2, CYB5R3, CTSA, GALNT10, NRN1L, ADPGK, PPM1H, GPBP1L1,
CPSF6, XKR8, S1PR1, ZFP36L2, HNRNPUL1, LZIC, SLC9A1, MAPK9, MTREX, UTP20, RNF145, MTMR6, RNF6, DNM1, SLC35E4, PLPP6, MYBL1, BOLA3, KANSL1, MOB4, ADORA2A, RPRM, N4BP3, CHST3, KCNJ11,
SSR1, RHOBTB2, ALPL, RGS9, ZFP41, PCSK7, TOR3A, BLVRB, PIGC, FAABTP, ROPN1L, OSBP2, MOB1A, SELENOM, PINK1, NOL11, FADS6, IBA57, SPOCK1, ADAM19, ARCN1, IRAG2, ACOT2, IDNK, RPL35,
CCAR1, SFXN5, MTERF3, MYO19, SCNM1, PSAP, NSMCE4A, RASL11B, ASB6, PSTK, GLE1, ZZZ3, PPP6R1, SPAG1, SFN, PXK, SPG7, SYN3, PARL, UBE2R2, NELFCD, KIN, LAMA1, ZFP62, FUZ,
AP1S2, TRRAP, POU2F1, MED14, TBL1XR1, KLHL11, DIRAS2, MARVELD3, CTNNA1, TSLIG3A, LMTK2, MYH11, PPARD, GFER, FAM199X, ACTL6A, KRTCAP2, DRG1, TADA2B, SMYD3, MRPS5, CCDC6, ECD, COQ5, POLR2F,
MC3R, PVR, WBP2, WRNIP1, HIF1A, DOCK3, CKLF, ERRFI1, NOTUM, CFAP43, PSMC6, NEMP2, FXR2, KLHL7, MBNL3, CNIH1, DHX34, LAP3, TTC5, MYO5A, TBCD, DHX33, FBXO7, RHOU, MPC2,
GPATCH8, AIRE, NARS2, PRKAG3, PHF7, ANKRD44, CTSC, GNAS, VPS54, GTF2H2, EIF4B, MYLIP, GADD45G, PIGB, CCBE1, EPHA1, GLI2, SENP5, PALM, SLC46A3, HASPIN, TMEM192, UROS, NDRG1, ESS2,
NDE1, MSANTD1, PMS1, BRWD3, TRAF5, LRATD2, NAE1, TAFA2, TTPAL, UNC45A, MIPEP, TCHP, CHPF, TMEM164, PRR3, NUP98, TAFA3, DYNC2I2, DCLRE1B, RHOT1, PSMF1, PLEKHA1, ABHD14B, UCHL5, DPP9,
TRPC4AP, DDX11, MED23, MTUS2, KIF23, SRP9, BTRC, PHC2, TMOD1, TMED4, SCRN2, DRC4, GPR107, SAR1A, TOP3B, MBLAC1, RXRB, GGA3, DHFR, MAN2B2, SEMA3G, NEK2, RPS20, AUH, SERPINB9,
PHTF1, SH3KBP1, TAL2, LRCH1, C1QBP, PAFAH1B2, FHOD1, HACD3, PSMD11, DEF6, PDF, RFFL, PPA2, PVALB, THAP2, MFSD6, MTHFD2L, HIF1AN, SPATA3, TMEM14A, ZFC3H1, TRIM69, MGLL, MAST1, BICDL2,
AIP, PPP2R3A, FAM114A1, VMA12, MIX23, VGF, MDC1, NEK4, FLNB, GUF1, USP46, SLC22A23, PDE7A, UBE2O, ANGEL1, PPP2R5B, NDUFS2, STARD6, TIFA, TEKT5, FKBP4, ERLIN2, CFAP58, RASA2, PTPN7,
POLD1, ZC3H6, CMYA5, TMBIM4, FLOT2, CCT7, DPY19L1, DNMT3B, TMEM168, PNPLA2, CLCC1, GLB1, ARL15, SMC4, OTOS, TUBA4A, TOMM20L, IPO9, FGD2, HSH2D, CCNF, SLAIN2, MTDH, RHBDD2, HNRNPK,
SULF2, GLUD1, GCLM, DISP2, WIF1, PDCD2, MDM2, DHTKD1, APEH, DAGLA, NEK3, CD200, PPME1, MEGF9, XYLB

Experiment (factor, cell type, genome): CTCF SPLEEN MM9
